Organism: Gallus gallus
Source: miEAA, miRBase Chromosomes precursor

microRNAs (1):
gga-mir-1777

microRNA set: AADN04011948.1
